S-adenosylmethionine-dependent methyltransferase activity
Arabidopsis thaliana, Gene Ontology annotations

Catalysis of the transfer of a methyl group from S-adenosyl-L-methionine to a substrate.

Identifier: GO:0008757
Synonyms: S-adenosyl methionine-dependent methyltransferase activity; SAM-dependent methyltransferase activity
Parent terms: is a methyltransferase activity
Child terms with annotated genes: phosphoethanolamine N-methyltransferase activity (3); phosphatidyl-N-methylethanolamine N-methyltransferase activity (1); sterol 24-C-methyltransferase activity (2); DNA (cytosine-5-)-methyltransferase activity (9); phosphatidylethanolamine N-methyltransferase activity (1); protein C-terminal S-isoprenylcysteine carboxyl O-methyltransferase activity (2); protein-L-isoaspartate (D-aspartate) O-methyltransferase activity (2); tRNA (5-methylaminomethyl-2-thiouridylate)(34)-methyltransferase activity (1); uroporphyrin-III C-methyltransferase activity (1); mRNA methyltransferase activity (6); rRNA methyltransferase activity (32); S-adenosylmethionine-homocysteine S-methyltransferase activity (3); nicotinate N-methyltransferase activity (1); polyprenyldihydroxybenzoate methyltransferase activity (1); arginine N-methyltransferase activity (12); lysine N-methyltransferase activity (48); tRNA (guanine) methyltransferase activity (10); tRNA (adenine) methyltransferase activity (2); tRNA (cytidine) methyltransferase activity (4); acetylserotonin O-methyltransferase activity (2); protein-L-histidine N-tele-methyltransferase activity (1); protein C-terminal leucine carboxyl O-methyltransferase activity (1); thiol S-methyltransferase activity (3); farnesoic acid O-methyltransferase activity (1); methionine S-methyltransferase activity (1); carnosine N-methyltransferase activity (2); quercetin 3-O-methyltransferase activity (1); glucuronoxylan 4-O-methyltransferase activity (6); [ribulose-bisphosphate carboxylase]-lysine N-methyltransferase activity (2); methyl jasmonate methylesterase activity (1); 24-methylenesterol C-methyltransferase activity (2); myricetin 3'-O-methyltransferase activity (1); protein-glutamine N-methyltransferase activity (4); caffeoyl-CoA O-methyltransferase activity (6); magnesium protoporphyrin IX methyltransferase activity (1); 2-methyl-6-phytyl-1,4-benzoquinone methyltransferase activity (1); 2-methyl-6-solanyl-1,4-benzoquinone methyltransferase activity (1); 3-demethylubiquinol 3-O-methyltransferase activity (1); RNA cap trimethylguanosine synthase activity (3); N-terminal protein N-methyltransferase activity (1); flavone 3'-O-methyltransferase activity (1); 3-demethylubiquinone 3-O-methyltransferase activity (1); diphthine methyl ester synthase activity (1)
Aspect: molecular function
Evidence codes: IBA biological aspect of ancestor; IDA direct assay; IEA electronic annotation; IMP mutant phenotype; ISS sequence or structural similarity

Genes annotated directly (16):
- APG1 (S-adenosyl-L-methionine-dependent methyltransferases superfamily protein): enables, IEA; ISS PMID:12787252
- AT2G32160 (S-adenosyl-L-methionine-dependent methyltransferases superfamily protein): enables, IEA; IBA
- AT2G32170 (S-adenosyl-L-methionine-dependent methyltransferases superfamily protein): enables, IEA; IBA
- AT3G13440 (S-adenosyl-L-methionine-dependent methyltransferases superfamily protein): enables, ISS PMID:31968122
- AT4G35150 (O-methyltransferase family protein): enables, IBA; IEA
- AT4G35160 (O-methyltransferase family protein): enables, IBA; IEA
- AT4G36470 (S-adenosyl-L-methionine-dependent methyltransferases superfamily protein): enables, IMP PMID:11287667; IDA PMID:34586497; IDA PMID:35344437; IBA; 1 more
- BSMT1 (S-adenosyl-L-methionine-dependent methyltransferases superfamily protein): enables, IDA PMID:14617060; IBA
- GAMT1 (S-adenosyl-L-methionine-dependent methyltransferases superfamily protein): enables, IDA PMID:17220201; IBA
- GAMT2 (gibberellic acid methyltransferase 2): enables, IDA PMID:17220201; IBA
- IAMT1 (IAA carboxylmethyltransferase 1): enables, IMP PMID:11287667; IBA
- MMT (methionine S-methyltransferase): enables, IMP PMID:12692340; IBA
- QUA3 (S-adenosyl-L-methionine-dependent methyltransferases superfamily protein): enables, IDA PMID:21725030; IBA
- SBI1 (Leucine carboxyl methyltransferase): enables, IDA PMID:21558554
- SMT2 (sterol methyltransferase 2): enables, IDA PMID:9208946; IEA; IBA
- SMT3 (sterol methyltransferase 3): enables, IEA; IBA

Genes annotated directly: enables, IBA (36):
AT1G15125, AT1G33030, AT1G51990, AT1G62900, AT1G66690, AT1G66720, AT1G68040, AT1G77520, AT1G77530, AT2G14060, AT3G21950, AT3G44840, AT3G44870, AT3G53140, AT4G26220, AT5G04380, AT5G37170, AT5G37970, AT5G37990, AT5G38100, AT5G38780, AT5G53810, AT5G66430, CCOAMT, CCoAOMT1,
FAMT, IGMT1, IGMT2, IGMT3, IGMT4, IGMT5, JMT, OMT1, OMTF3, PXMT1, TSM1

Genes annotated directly: enables, IEA (43):
- OLI2 (S-adenosyl-L-methionine-dependent methyltransferases superfamily protein)
- XPL1 (S-adenosyl-L-methionine-dependent methyltransferases superfamily protein)
- AT1G55450 (S-adenosyl-L-methionine-dependent methyltransferases superfamily protein)
- AT2G26200 (S-adenosyl-L-methionine-dependent methyltransferases superfamily protein)
- AT4G29590 (S-adenosyl-L-methionine-dependent methyltransferases superfamily protein)
- AT1G78140 (S-adenosyl-L-methionine-dependent methyltransferases superfamily protein)
- PLMT (phospholipid N-methyltransferase)
- AT1G69520 (S-adenosyl-L-methionine-dependent methyltransferases superfamily protein)
- SMT1 (sterol methyltransferase 1)
- AT4G22530 (S-adenosyl-L-methionine-dependent methyltransferases superfamily protein)
- AT1G54650 (Methyltransferase family protein)
- AT1G24480 (S-adenosyl-L-methionine-dependent methyltransferases superfamily protein)
- AT2G41040 (S-adenosyl-L-methionine-dependent methyltransferases superfamily protein)
- RID2 (S-adenosyl-L-methionine-dependent methyltransferases superfamily protein)
- AT2G31740 (S-adenosyl-L-methionine-dependent methyltransferases superfamily protein)
- AT4G24805 (S-adenosyl-L-methionine-dependent methyltransferases superfamily protein)
- AT3G01660 (S-adenosyl-L-methionine-dependent methyltransferases superfamily protein)
- AT2G22400 (S-adenosyl-L-methionine-dependent methyltransferases superfamily protein)
- AT3G60910 (S-adenosyl-L-methionine-dependent methyltransferases superfamily protein)
- COQ3 (coenzyme Q 3)
- G-TMT (gamma-tocopherol methyltransferase)
- AT3G17365 (S-adenosyl-L-methionine-dependent methyltransferases superfamily protein)
- CPUORF47 (peptide upstream protein)
- AT1G36310 (S-adenosyl-L-methionine-dependent methyltransferases superfamily protein)
- AT4G26730 (S-adenosyl-L-methionine-dependent methyltransferases superfamily protein)
- HOL1 (HARMLESS TO OZONE LAYER 1)
- AT5G10830 (S-adenosyl-L-methionine-dependent methyltransferases superfamily protein)
- AT1G69526 (S-adenosyl-L-methionine-dependent methyltransferases superfamily protein)
- HOL3 (S-adenosyl-L-methionine-dependent methyltransferases superfamily protein)
- AT4G40000 (S-adenosyl-L-methionine-dependent methyltransferases superfamily protein)
- AT5G01710 (methyltransferase)
- AT5G54400 (S-adenosyl-L-methionine-dependent methyltransferases superfamily protein)
- AT3G53400 (peptide upstream protein)
- HOL2 (S-adenosyl-L-methionine-dependent methyltransferases superfamily protein)
- AT1G22800 (S-adenosyl-L-methionine-dependent methyltransferases superfamily protein)
- AT3G15530 (S-adenosyl-L-methionine-dependent methyltransferases superfamily protein)
- AT5G01230 (S-adenosyl-L-methionine-dependent methyltransferases superfamily protein)
- AT3G54150 (S-adenosyl-L-methionine-dependent methyltransferases superfamily protein)
- AT4G26600 (S-adenosyl-L-methionine-dependent methyltransferases superfamily protein)
- AT1G69523 (S-adenosyl-L-methionine-dependent methyltransferases superfamily protein)
- AT2G16030 (S-adenosyl-L-methionine-dependent methyltransferases superfamily protein)
- AT3G61210 (S-adenosyl-L-methionine-dependent methyltransferases superfamily protein)
- AT2G41380 (S-adenosyl-L-methionine-dependent methyltransferases superfamily protein)

Further genes annotated to more specific terms (139):
- AR401 (S-adenosyl-L-methionine-dependent methyltransferases superfamily protein)
- ASHH1 (SET domain group 26)
- ASHH3 (histone-lysine N-methyltransferase ASHH3)
- ASHH4 (histone-lysine N-methyltransferase ASHH4)
- AT1G01920 (SET domain-containing protein)
- AT1G04900 (NADH dehydrogenase ubiquinone complex I, assembly factor-like protein (DUF185))
- AT1G06560 (NOL1/NOP2/sun family protein)
- AT1G16445 (S-adenosyl-L-methionine-dependent methyltransferases superfamily protein)
- AT1G24610 (Rubisco methyltransferase family protein)
- AT1G27930 (glucuronoxylan 4-O-methyltransferase-like protein (DUF579))
- AT1G30545 (S-adenosyl-L-methionine-dependent methyltransferase superfamily protein)
- AT1G30550 (S-adenosyl-L-methionine-dependent methyltransferase superfamily protein)
- AT1G45231 (S-adenosyl-L-methionine-dependent methyltransferases superfamily protein)
- AT1G54310 (S-adenosyl-L-methionine-dependent methyltransferases superfamily protein)
- AT1G55790 (ferredoxin-fold anticodon-binding domain protein)
- AT1G55800 (uncharacterized protein)
- AT1G55803 (ferredoxin-fold anticodon-binding domain protein)
- AT1G67330 (glucuronoxylan 4-O-methyltransferase-like protein (DUF579))
- AT1G71690 (glucuronoxylan 4-O-methyltransferase-like protein (DUF579))
- AT1G73600 (S-adenosyl-L-methionine-dependent methyltransferases superfamily protein)
- AT2G11045 (ATP-binding protein)
- AT3G02320 (N2,N2-dimethylguanosine tRNA methyltransferase)
- AT3G07670 (Rubisco methyltransferase family protein)
- AT3G20650 (mRNA capping enzyme family protein)
- AT3G28460 (methyltransferase)
- AT3G28700 (NADH dehydrogenase ubiquinone complex I, assembly factor-like protein (DUF185))
- AT3G47170 (HXXXD-type acyl-transferase family protein)
- AT3G52210 (S-adenosyl-L-methionine-dependent methyltransferases superfamily protein)
- AT3G55080 (SET domain-containing protein)
- AT3G56120 (S-adenosyl-L-methionine-dependent methyltransferases superfamily protein)
- AT3G56330 (N2,N2-dimethylguanosine tRNA methyltransferase)
- AT3G56570 (SET domain-containing protein)
- AT3G57000 (nucleolar essential protein-like protein)
- AT3G58470 (nucleic acid binding / methyltransferase)
- AT4G01880 (methyltransferase)
- AT4G08990 (DNA (cytosine-5-)-methyltransferase family protein)
- AT4G13330 (S-adenosyl-L-methionine-dependent methyltransferases superfamily protein)
- AT4G14000 (Putative methyltransferase family protein)
- AT4G17610 (tRNA/rRNA methyltransferase (SpoU) family protein)
- AT4G25730 (FtsJ-like methyltransferase family protein)
- AT4G26485 (methyltransferase small domain protein)
- AT4G27340 (Met-10+ like family protein)
- AT4G31790 (Tetrapyrrole (Corrin/Porphyrin) Methylase)
- AT4G35987 (S-adenosyl-L-methionine-dependent methyltransferases superfamily protein)
- AT5G02645 (ncRNA)
- AT5G04610 (S-adenosyl-L-methionine-dependent methyltransferases superfamily protein)
- AT5G07080 (HXXXD-type acyl-transferase family protein)
- AT5G10620 (methyltransferase)
- AT5G10910 (mraW methylase family protein)
- AT5G13830 (FtsJ-like methyltransferase family protein)
- AT5G14530 (Transducin/WD40 repeat-like superfamily protein)
- AT5G14600 (S-adenosyl-L-methionine-dependent methyltransferases superfamily protein)
- AT5G15810 (tRNA (guanine(26)-N(2))-dimethyltransferase)
- AT5G17660 (tRNA (guanine-N-7) methyltransferase)
- AT5G24840 (tRNA (guanine-N-7) methyltransferase)
- AT5G25030 (ATP-binding protein (DUF2431))
- AT5G26180 (S-adenosyl-L-methionine-dependent methyltransferases superfamily protein)
- AT5G40530 (S-adenosyl-L-methionine-dependent methyltransferases superfamily protein)
- AT5G44450 (alpha amino-terminal protein methyltransferase)
- AT5G44590 (S-adenosyl-L-methionine-dependent methyltransferases superfamily protein)
- AT5G44600 (S-adenosyl-L-methionine-dependent methyltransferases superfamily protein)
- AT5G50110 (S-adenosyl-L-methionine-dependent methyltransferases superfamily protein)
- AT5G52490 (Fibrillarin family protein)
- AT5G53920 (ribosomal protein L11 methyltransferase-like protein)
- AT5G56060 (ATP-binding protein, putative (DUF2431))
- AT5G56075 (methyltransferase small domain protein, putative (DUF2431))
- AT5G63100 (S-adenosyl-L-methionine-dependent methyltransferases superfamily protein)
- AT5G65860 (ankyrin repeat family protein)
- AT5G66180 (S-adenosyl-L-methionine-dependent methyltransferases superfamily protein)
- ATSTE14B (Isoprenylcysteine carboxyl methyltransferase (ICMT) family)
- ATX1
- ATX2 (trithorax-like protein 2)
- ATXR2 (histone-lysine N-methyltransferase ATXR2)
- ATXR5 (TRITHORAX-RELATED PROTEIN 5)
- ATXR6 (TRITHORAX-RELATED PROTEIN 6)
- CHLM (magnesium-protoporphyrin IX methyltransferase)
- CLF (SET domain-containing protein)
- CMT1 (chromomethylase 1)
- CMT2 (chromomethylase 2)
- CMT3 (chromomethylase 3)
- DIM1A (Ribosomal RNA adenine dimethylase family protein)
- DIM1B (Ribosomal RNA adenine dimethylase family protein)
- DMT2 (DNA methyltransferase 2)
- DNMT2 (DNA methyltransferase-2)
- DRM1 (domains rearranged methylase 1)
- DRM2 (domains rearranged methyltransferase 2)
- EFS (histone-lysine N-methyltransferase)
- EMB2016 (embryo defective 2016)
- FIB1 (fibrillarin 1)
- FIB2 (fibrillarin 2)
- FIO1 (methyltransferase)
- GXM2 (glucuronoxylan 4-O-methyltransferase-like protein (DUF579))
- GXM3 (glucuronoxylan 4-O-methyltransferase-like protein (DUF579))
- GXMT1 (glucuronoxylan 4-O-methyltransferase-like protein (DUF579))
- HMT-1 (Homocysteine S-methyltransferase family protein)
- HMT2 (homocysteine methyltransferase 2)
- HMT3 (homocysteine S-methyltransferase 3)
- JMJD5 (2-oxoglutarate (2OG) and Fe(II)-dependent oxygenase superfamily protein)
- LDL1 (LSD1-like 1)
- LDL2 (LSD1-like2)
- LSMT-L (Rubisco methyltransferase family protein)
- MEA (SET domain-containing protein)
- MEE57 (DNA (cytosine-5-)-methyltransferase family protein)
- MET1 (methyltransferase 1)
- MTA (mRNAadenosine methylase)
- PFC1 (Ribosomal RNA adenine dimethylase family protein)
- PIMT1 (protein-l-isoaspartate methyltransferase 1)
- PIMT2 (protein-l-isoaspartate methyltransferase 2)
- PMEAMT (S-adenosyl-L-methionine-dependent methyltransferases superfamily protein)
- PRMT10 (protein arginine methyltransferase 10)
- PRMT11 (arginine methyltransferase 11)
- PRMT1A (protein arginine methyltransferase 1A)
- PRMT3 (protein arginine methyltransferase 3)
- PRMT4A (protein arginine methyltransferase 4A)
- PRMT4B (protein arginine methyltransferase 4B)
- PRMT6 (protein arginine methyltransferase 6)
- PRMT7 (protein arginine methyltransferase 7)
- PTAC14 (plastid transcriptionally active 14)
- SDG2 (SET domain protein 2)
- SDG21 (SET domain group 21)
- SDG25 (SET domain protein 25)
- SDG37 (SET domain group 37)
- SDG38 (SET domain protein 38)
- SDG4 (SET domain group 4)
- SDG40 (SET domain group 40)
- SKB1 (SHK1 binding protein 1)
- STE14A (S-isoprenylcysteine O-methyltransferase)
- SUVH3 (histone-lysine N-methyltransferase, H3 lysine-9 specific SUVH3-like protein)
- SUVH4 (histone-lysine N-methyltransferase, H3 lysine-9 specific SUVH4-like protein)
- SUVH5 (SU(VAR)3-9 homolog 5)
- SUVH6 (SU(VAR)3-9 homolog 6)
- SUVH7 (histone-lysine N-methyltransferase, H3 lysine-9 specific SUVH3-like protein)
- SUVR1 (histone-lysine N-methyltransferase SUVR2-like protein)
- SUVR2 (SET-domain containing protein lysine methyltransferase family protein)
- SUVR4 (SET-domain containing protein lysine methyltransferase family protein)
- SWN (SET domain-containing protein)
- TRM10
- TRM11
- UPM1 (urophorphyrin methylase 1)
